Gene set: abnormal trigeminal nerve morphology
Species: Mus musculus (genes given as human orthologs)
Database: Harmonizome dataset MPO Gene-Phenotype Associations
Description: any structural anomaly of the chief sensory nerve of the face and motor nerve of the muscles of mastication; has three major divisions: ophthalmic, maxillary and mandibular (Mammalian Phenotype Ontology, MP_0001065)
Link: http://www.informatics.jax.org/searches/Phat.cgi?id=MP:0001065
Set type: phenotype
Association: gene-phenotype associations from phenotyping studies of knockout mice
Measurement: association by various assays depending on phenotype

Genes (32):
- NEUROG1 (neurogenin 1)
- TBX1 (T-box transcription factor 1)
- ERBB2 (erb-b2 receptor tyrosine kinase 2)
- PHOX2B (paired like homeobox 2B)
- SEMA3A (semaphorin 3A)
- LMO4 (LIM domain only 4)
- NRP1 (neuropilin 1)
- BDNF (brain derived neurotrophic factor)
- POU4F1 (POU class 4 homeobox 1)
- CERS2 (ceramide synthase 2)
- PLXNA4 (plexin A4)
- ERBB3 (erb-b2 receptor tyrosine kinase 3)
- NEO1 (neogenin 1)
- EGR2 (early growth response 2)
- GBX2 (gastrulation brain homeobox 2)
- TUBB3 (tubulin beta 3 class III)
- CYP26A1 (cytochrome P450 family 26 subfamily A member 1)
- MEGF8 (multiple EGF like domains 8)
- GDF15 (growth differentiation factor 15)
- GRIN1 (glutamate ionotropic receptor NMDA type subunit 1)
- ARHGAP35 (Rho GTPase activating protein 35)
- PLXNA3 (plexin A3)
- GFRA1 (GDNF family receptor alpha 1)
- NRP2 (neuropilin 2)
- ERBB4 (erb-b2 receptor tyrosine kinase 4)
- OTX2 (orthodenticle homeobox 2)
- DLX2 (distal-less homeobox 2)
- NRG1 (neuregulin 1)
- RELA (RELA proto-oncogene, NF-kB subunit)
- TCOF1 (treacle ribosome biogenesis factor 1)
- NPR2 (natriuretic peptide receptor 2)
- EDNRA (endothelin receptor type A)
